alopecia, neurologic defects, and endocrinopathy syndrome
Danio rerio, Alliance of Genome Resources disease annotations

A syndrome characterized by alopecia, neurologic defects, and endocrinopathy that has material basis in homozygous or compound heterozygous mutation in the RBM28 gene on chromosome 7q32.1.

Identifier: DOID:0112244
Synonyms: alopecia-progressive neurological defect-endocrinopathy syndrome; ANES; ANE syndrome; RBM28-related condition
Parent terms: is a autosomal recessive disease; is a intellectual disability; is a syndrome; is a endocrine system disease; is a alopecia
Evidence codes: IEA electronic annotation

Associated genes (1):
- rbm28 (RNA binding motif protein 28): implicated via orthology, IEA based on RBM28 (Hsa), rbm-28 (Cel)
